downturned corners of mouth
Homo sapiens, Harmonizome dataset HPO Gene-Disease Associations

A morphological abnormality of the mouth in which the angle of the mouth is downturned. The oral commissures are positioned inferior to the midline labial fissure. (Human Phenotype Ontology, HP_0002714)

Link: http://compbio.charite.de/hpoweb/showterm?id=HP:0002714
Set type: phenotype
Association: gene-phenotype associations by mapping disease genes to disease phenotypes
Measurement: association by data aggregation

Genes (50):
- ABCC8 (ATP binding cassette subfamily C member 8)
- BMP4 (bone morphogenetic protein 4)
- CHL1 (cell adhesion molecule L1 like)
- CHRNG (cholinergic receptor nicotinic gamma subunit)
- CHST14 (carbohydrate sulfotransferase 14)
- CNTN4 (contactin 4)
- COLEC11 (collectin subfamily member 11)
- CRBN (cereblon)
- DCHS1 (dachsous cadherin-related 1)
- DSE (dermatan sulfate epimerase)
- EHMT1 (euchromatic histone lysine methyltransferase 1)
- ERF (ETS2 repressor factor)
- FAT4 (FAT atypical cadherin 4)
- GCK (glucokinase)
- GK (glycerol kinase)
- H19 (H19 imprinted maternally expressed transcript)
- HDAC4 (histone deacetylase 4)
- HDAC8 (histone deacetylase 8)
- HMGA2 (high mobility group AT-hook 2)
- INS (insulin)
- KCNJ11 (potassium inwardly rectifying channel subfamily J member 11)
- LEMD3 (LEM domain containing 3)
- LETM1 (leucine zipper and EF-hand containing transmembrane protein 1)
- MAFB (MAF bZIP transcription factor B)
- MBD5 (methyl-CpG binding domain protein 5)
- MEF2C (myocyte enhancer factor 2C)
- MIPOL1 (mirror-image polydactyly 1)
- NDN (necdin, MAGE family member)
- NELFA (negative elongation factor complex member A)
- NIPBL (NIPBL cohesin loading factor)
- NOTCH2 (notch receptor 2)
- NSD2 (nuclear receptor binding SET domain protein 2)
- PIGA (phosphatidylinositol glycan anchor biosynthesis class A)
- PIGV (phosphatidylinositol glycan anchor biosynthesis class V)
- PLOD3 (procollagen-lysine,2-oxoglutarate 5-dioxygenase 3)
- RAB18 (RAB18, member RAS oncogene family)
- RAD21 (RAD21 cohesin complex component)
- ROR2 (ROR family WNT receptor 2)
- SC5D (sterol-C5-desaturase)
- SIX6 (SIX homeobox 6)
- SMC1A (structural maintenance of chromosomes 1A)
- SMC3 (structural maintenance of chromosomes 3)
- SNRPN (small nuclear ribonucleoprotein polypeptide N)
- SRCAP (Snf2 related CREBBP activator protein)
- STAC3 (SH3 and cysteine rich domain 3)
- TBC1D24 (TBC1 domain family member 24)
- TRAPPC9 (trafficking protein particle complex subunit 9)
- TWIST2 (twist family bHLH transcription factor 2)
- UBE2A (ubiquitin conjugating enzyme E2 A)
- WNT5A (Wnt family member 5A)
